DEAF1 (DEAF1 transcription factor)
Homo sapiens, ChIP-Atlas target genes

Method: ChIP-seq peaks within 1 kb of the transcription start site, averaged over public experiments; at most 1,000 genes are listed

Genes ranked by mean peak score (1000):
FAF2, ZNHIT2, INO80, SKI, PRPF19, ZBTB33, MTA2, ERCC4, C1QTNF6, PPP2CB, AIP, TMEM167B, ATXN7L1, ZC3H4, EIF4G3, CDC27, TP53RK, PIK3R2, HMG20B, IFT140, WAC, C14orf119, ACIN1, NDUFS1, EEF1B2,
NECTIN2, ZGRF1, LARP7, ARL15, ARGLU1, RABEP2, RAC1, MARK2, PTBP2, CSNK1G3, UBE2M, PAFAH2, EDEM2, GPN3, FAM216A, SPATS2, SYT11, GON4L, PEX2, SPTAN1, TMEM238, RPL28, PHF14, TMEM80, DEAF1,
PDE4C, FASTK, COQ10B, EGR2, U2AF2, CITED4, CREBBP, NONO, GSK3B, IQCH, AAGAB, CHKB, TMED8, SAMD15, NUCB1, MTRNR2L2, SMARCD2, TSEN34, MBOAT7, HIKESHI, TSNAXIP1, RANBP10, CCDC146, BRSK2, SPATC1L,
NUDCD1, POFUT3, RAD51AP2, DOCK11, TNFAIP1, IFT20, AP2S1, TKFC, DDB1, PHF12, RAF1, AHCYL2, ST3GAL2, MMACHC, CCDC163, FEM1A, DYNC1I2, IFRD2, BANP, HSPA4L, MED15, USP34, POLR2H, MED12, DDX23,
CLPB, SMARCE1, DNM2, CALCOCO1, TRAPPC3, ARHGAP17, RBFOX2, TIMM21, FBXO15, PCGF3, ACVR1B, POLR3E, PRCC, KBTBD7, INTS7, DTL, SLC25A25, NAIF1, CRTC2, TTC33, SCNM1, LYSMD1, TSC22D1, SP2, NUDT13,
INVS, ERP44, KDM2B, ELOC, BMPR1A, NOS3, BOD1, RIC8B, UCKL1, TPT1, KBTBD6, CIC, EVI5L, LUC7L, TOR2A, ARPC1A, PPRC1, WBP2, METTL13, TMTC3, CEP290, WDR74, CALR3, C19orf44, SEMA4F,
ILF2, SMPD3, WFS1, TFPT, PRPF31, DELE1, NCOA7, WWOX, SMIM13, MRPL24, LRCH4, FBXO24, SACM1L, PHF13, ZFYVE1, PRMT5, METTL26, TXLNG, DPP9, LUC7L2, FMC1-LUC7L2, FMC1, PPEF1, MTRNR2L8, ZHX3,
KNL1, HBP1, ATE1, RAB29, SCAF1, UNK, CIAO2A, TIA1, RAB11A, POLG, FAM185A, RFK, TCEA2, ZDHHC14, TMEM160, USP48, DHX8, ACBD4, C19orf53, PANK4, INO80C, PPP6R3, CHCHD3, FNTA, WDR47,
SOX6, C11orf58, RAB5B, NPRL2, CYB561D2, FBXO48, APLF, FASTKD1, SLC4A2, CDK5, STK17A, ZNF444, PGLS, KMT2B, SP1, BTRC, VCPIP1, C8orf44-SGK3, TSSC4, PEMT, PPP6R1, HTRA2, DFFA, COX7A2, YWHAE,
SNX17, GSPT1, EIF2B4, INTS9, HMBOX1, NME1-NME2, NME1, ING3, CHMP4B, UBQLN4, LAMTOR2, COL1A1, MICOS13, HSD11B1L, CFAP418, CEMIP2, BIRC5, SYT3, PPARD, NLK, SYT5, SYT7, TOM1L2, LTA4H, DRC3,
HSPA6, CCDC90B, TMEM115, NMT1, DCAKD, PHB1, PPP1R35, SYMPK, FOXA3, CNPY2, MIF, PRAME, ZNF56P, DNAJB4, ZNF225, TBX6, WDPCP, MDH1, FBXL19, OSBP, SLC35B4, SIRT4, SYPL1, ANP32B, VPS50,
HEPACAM2, NTAN1, TTC13, ABCB8, WNK1, COX7C, ANKRD36B, ALG1, PEX26, ERO1B, UBE2F, NEK7, ALOXE3, ZNF76, ADSS2, RBBP5, RPP40, PNKD, AAMP, SPG11, THRAP3, ZNF223, KIF1B, B4GAT1, UBR2,
ZNF37A, LZTR1, ING2, TFEB, LIN37, MAD2L1BP, GTPBP2, ABHD2, GSK3A, FMNL3, DUS3L, DCT, RPL18A, COMTD1, ALKBH7, IFTAP, PTCD3, POLR1A, CTF1, RFX1, GTF2H4, PPP1R12C, HSPH1, SNRPC, CTU1,
ZSWIM3, RAP2A, ANKHD1-EIF4EBP3, ANKHD1, ACOT8, KANSL3, ZCCHC8, VEZT, RGPD2, RGPD1, FGD6, KHSRP, FIS1, E2F6, WDR46, PFDN6, MYLIP, AHCYL1, GSTA4, AP2M1, SHF, ATP5MC2, RAC3, SEL1L, HSPA13,
IZUMO1, DLX2, FLAD1, ZNF790, VKORC1, H4C8, ZNF436, WASF1, CDC40, DDX41, CACNG7, HNRNPA2B1, CBX3, BCAR3, IFRD1, AHCY, ZSCAN22, ANKRD39, DENR, ZNF331, LCORL, FBXO31, H2AZ2, ATP5MF-PTCD1, ATP5MF,
LARS1, TMEM245, PPP1R13L, MAMSTR, ZNF687, SNX18, GPANK1, CSNK2B, WDR87, SIPA1L3, NUP214, FBXO46, ZNF500, MACC1, GNE, TAP2, BIRC2, ZNF143, METAP1, WASHC3, STARD10, POLDIP3, NCLN, PRICKLE4, FRS3,
FYCO1, SCRIB, HACL1, BTD, VIPAS39, AHSA1, RPIA, PLEKHG2, DEF6, MSH6, GPRC5B, GGPS1, ARID4B, STX6, FOSL2, HMGN4, C1orf159, ZMAT5, UQCR10, ARB2A, GPR108, SNAPC5, ZBTB45, NR6A1, NDUFS7,
ZNF185, DNAAF3, DOT1L, C19orf81, GPSM3, TLCD1, SDCCAG8, CEP170, CREBRF, CYTH2, CATSPERG, MRPL38, NES, ATG16L1, PHLPP1, DACT3, ZSWIM9, LIG1, DNM1L, POLK, CERT1, SETMAR, SIK2, DCLRE1B, AP4B1,
SLC29A2, DERL1, ASB6, AK2, SEZ6, TRIM23, TRAPPC13, SHLD3, SDF2L1, SNRPE, FAM168A, RAD52, DYRK1A, RGL2, ZFP91, LPXN, OST4, ENHO, NFATC2IP, COPZ1, SPHK2, RPL18, CEP128, ZFYVE19, SMARCAL1,
SLC39A13, DNAJC17, ATP5F1B, SLC25A19, ZMYM6, ZNF839, HSP90B1, USO1, LYNX1-SLURP2, LYNX1, CNIH4, SERINC2, STAT6, CCDC124, OR1F1, CCP110, TOMM40, KAT6B, USP3, ESCO2, EID2B, PGD, MPI, NDUFA2, MCM3,
IK, INPP5B, CYTH1, TOM1, SF3A2, PLEKHJ1, AKIRIN2, SCAMP3, RABAC1, REXO2, ANKRD40, KIAA1586, RPGRIP1L, FTO, MEIS2, TMEM109, RBM42, ZUP1, TMCC2, METTL5, SFR1, FBXW11, TOR1AIP1, YWHAG, TPD52L2,
DCAF7, SUFU, GNA11, ACTR1A, WDR45B, DGKE, C17orf67, BUB3, ZNF140, SS18L2, EIF2AK3, MTRF1, ZNF473, VRK3, MAF1, ZNF654, CGGBP1, RNASEH1, PWWP2A, ZNF211, STIP1, DDX49, COPE, TRAF7, SNX16,
CILK1, DGCR8, LY6G5C, PIGBOS1, PIGB, XXYLT1, TOE1, RNASEH2C, RALBP1, MUTYH, SCRN2, TSEN54, SLX1B, SLX1A, MTERF1, CASKIN2, BOLA2B, BOLA2-SMG1P6, BOLA2, PRKCI, TCTN3, AGO2, RNF5, AGPAT1, ZNF337,
CLUL1, GAD1, THYN1, SUGP1, MAU2, ACAD8, STT3A, GEMIN6, TMEM60, PHTF2, KMT5C, CNEP1R1, RAB39A, ATG9A, ANKZF1, INTS10, ZNF749, WDR38, CFDP1, ATP5F1D, IGSF8, ZNF774, TAOK3, EHBP1, ANG,
NUTF2, CENPT, VAPA, KHDRBS1, KAT5, ITPR1, ABCF2, RPL3, TERF2, ZNF221, NFE2L1, TNFRSF21, EPHB3, TGIF1, JADE1, STK25, MARS1, ARHGAP9, TCF3, USP35, KCTD21, PRMT1, PPP1R3B, FBH1, ANKRD16,
MPV17L2, NOB1, NPAT, HNRNPC, ATM, ZBTB3, RAB11B, GDF11, TMEM43, LRRC71, CHCHD4, ZNF286A, SEPTIN5, NMNAT1, LZIC, PIM1, LASP1, RPS6KB2, EIF2D, HAUS6, CREBL2, TARBP2, CSRNP2, SLC12A9, CPNE5,
APOB, GATB, DDAH2, ZSWIM4, MARCHF4, DIAPH1, NRTN, GBA1, JUP, DIP2B, RAB30, PTK6, SGK1, SS18, ZNF354B, DESI2, ZNF573, CYREN, GPR137, ZNF74, ZNF3, FAM193A, TRNAU1AP, TMEM259, GTF3C2,
ZNF638, EML5, ALG14, STX5, MGRN1, DSTYK, AP4E1, SMARCC2, RHOF, PUS3, G3BP1, DDX25, TBX1, ANKLE2, KCNE1, TUT1, SCAMP4, ADAT3, TCF19, PRIM2, PGM2L1, CCHCR1, GNAI2, ANKRD36, ZW10,
FH, GSE1, ADCK5, SPC25, SERPINI1, PODNL1, PDCD10, DCAF15, CARMIL2, CAPN10, ZNF24, RNF224, NICN1, VARS1, SLC25A1, NBPF19, MEN1, WRAP53, TP53, NAGA, ZNF691, VRK1, ZSCAN20, GALM, GCLC,
YARS1, SRGAP2C, S100PBP, PA2G4, RUMY2, SZT2, SMC2, MED8, TSLIG3C, SMIM29, CNOT12, AHCTF1, SSBP1, MXI1, HNRNPL, APH1A, PHLDA1, CSNK1A1, ZSCAN32, ZNF174, PPP1R12B, ELMO2, CDKL4, MAP2K7, HNRNPUL1,
POLRMT, ASF1B, FRYL, SLC60A2, LOC101927572, ALKBH6, TRMT2A, RANBP1, TRAPPC9, ZNF224, UBE2V1, PDE6D, GATAD2A, COPS7B, MPPE1, CENPA, PTRHD1, CENPO, CDH23, TLN1, LMNB2, CREB3, BUB1B, ZSWIM8, ZNF564,
CCDC83, YARS2, FAM220A, TOMM40L, STK10, UST, MLST8, KIF20A, BRD8, POU2F2, SEC11C, EHMT2, C2, ADARB1, GPT2, RUMY3, B9D1, POMT1, ZNF784, ZNF230, GFUS, WBP4, SUDS3, SRRM2, ELF1,
SPSB3, MINPP1, ARPC3, ISOC2, CCDC61, LPIN3, MAPK14, FAAP20, CFAP95, RBM4B, FAM222A, ZRANB3, ZDHHC5, R3HDM1, KRAS, ARMC12, CDC20B, STAT3, STAG1, MTM1, CDK8, C20orf203, TIMM22, TEPSIN, NDUFAF8,
VCF2, RTBDN, TMEM205, CCDC159, TMEM102, MUCL1, INKA2, DDX20, TIPARP, AIFM1, GTF2H2C_2, GTF2H2C, ZNF268, LRPPRC, PBX4, MAPK1IP1L, NFKBIL1, ATP6V1G2, STAU1, RNASE4, P4HB, SRGAP2B, HEPH, RUMY4, NDUFAF6,
ZFYVE21, XRCC3, E2F8, SF3B5, MLF2, TRMT1L, SWT1, MRPS16, RPS13, PNPLA6, GET1, ZNF84, ZNF777, TPM1, TMEM59, DUSP13B, SLC7A6OS, PRMT7, ST7L, CAPZA1, SSBP2, GNAS, GALK2, COPS2, KLHL18,
KIF9, NUMA1, LRTOMT, VAMP7, DNAJB6, CNNM2, ITSN1, CRYZL1, KATNB1, ZNF226, EML2, SIRT2, PTCD1, NFKBIB, CPSF4, RPS19, PPM1J, PAGR1, LENG1, GRIK4, ZNF235, TCAF2, RPL15, PABPN1, NKIRAS1,
GTF2I, CNOT3, BICD2, SPRED2, KMO, NRGN, RET, PSMD3, PPM1L, AP2A1, FDPS, UBP1, MTRNR2L9, ASNSD1, ASDURF, AOC2, NEDD8-MDP1, NEDD8, GMPR2, LRIG2, ENSA, TRIP12, FBXO36, SECISBP2L, CLK3,
QTRT2, IRF2BP1, DOP1A, CCDC191, C22orf39, TBC1D10B, SNRNP70, RNASEH2B, MYL11, CLIC4, NOP14, GRK4, DUSP23, ZNF417, IRGM, ZGPAT, SRSF1, RANGAP1, PSMD11, GOLT1A, ARFRP1, JOSD2, CFAP410, WDR54, SHOC1,
NPAS4, C2orf81, ADD3, TM7SF3, CRABP2, MYOM3, SOCS2, KIFC1, EHD2, B3GALNT2, STX10, IER2, KIAA0930, KCTD2, ENOX2, ATP5PD, ALG10, SCAND1, POLR3B, MAFA, XBP1, UPK2, MED11, GRM4, CTDP1,
RAB4B, OPA3, KDSR, GINS3, ZNF862, SKP2, LMBRD2, GH1, CAMTA1, ARTN, MVB12A, HAX1, IL18R1, ZNF354A, UFD1, MTOR, EFNA4, CDC45, ARHGAP22, CCDC107, DTX4, CA11, JTB, CIMIP5, TCERG1
